Compounds and their targets, DrugCentral
Organism: Macaca fascicularis

aliskiren: Renin (REN; pIC50 8.1; enzyme)
cocaine: Dopamine transporter (SLC6A3; pIC50 7.02; transporter)
glucagon: Glucagon-like peptide 1 receptor (GLP1R; pEC50 10.51; gpcr)
